# monoatomic anion:monoatomic cation symporter activity

Organism: Bos taurus
Source: Gene Ontology annotations
Aspect: molecular function
Evidence codes: ISS sequence or structural similarity

Enables the transfer of a solute or solutes from one side of a membrane to the other according to the reaction: anion(out) + cation(out) = anion(in) + cation(in).

Genes annotated directly (1):
- SLC39A14 (solute carrier family 39 member 14): enables, ISS

Further genes annotated to more specific terms (21):
- E1BHC0
- SLC12A1 (solute carrier family 12 member 1)
- SLC12A2 (solute carrier family 12 member 2)
- SLC12A3 (solute carrier family 12 member 3)
- SLC12A4 (solute carrier family 12 member 4)
- SLC12A5 (solute carrier family 12 member 5)
- SLC12A6 (solute carrier family 12 member 6)
- SLC12A7 (solute carrier family 12 member 7)
- SLC12A8 (solute carrier family 12 member 8)
- SLC12A9 (solute carrier family 12 member 9)
- SLC18A2 (solute carrier family 18 member A2)
- SLC5A5 (solute carrier family 5 member 5)
- SLC6A1 (solute carrier family 6 member 1)
- SLC6A11 (solute carrier family 6 member 11)
- SLC6A12 (solute carrier family 6 member 12)
- SLC6A13 (solute carrier family 6 member 13)
- SLC6A2 (solute carrier family 6 member 2)
- SLC6A3 (solute carrier family 6 member 3)
- SLC6A4 (solute carrier family 6 member 4)
- SLC6A6 (solute carrier family 6 member 6)
- SLC6A8 (solute carrier family 6 member 8)

Identifier: GO:0015296
Parent terms: is a monoatomic anion transmembrane transporter activity; is a solute:monoatomic cation symporter activity
Child terms with annotated genes: monoatomic anion:sodium symporter activity (15); chloride:monoatomic cation symporter activity (20)
